Congenital contracture
Homo sapiens, Enrichr library DisGeNET

Set type: genes associated with a disease
Resource: https://www.disgenet.org

Genes (25):
ADGRG6, DNM2, DPM2, ECEL1, FKBP10, FKRP, FKTN, GLDN, LARGE1, MYH2, MYH3, MYH8, NALCN, NEB, PIEZO2, PLOD2, POMT1, POMT2, RYR1, SMN1, SMN2, TPM2, TSEN54, VRK1, ZBTB42
